Gene set: behcet syndrome;
Species: Homo sapiens
Database: Harmonizome dataset GAD Gene-Disease Associations
Description: A vasculitis that is characterized by an autoimmune mediated inflammation of the blood vessels throughout the body leading to ulcerations on the mouth and sometimes the genitals, notorious for causing hypopyon uveitis. (Human Disease Ontology, DOID_13241)
Set type: disease
Association: gene-disease associations curated from genetic association studies
Measurement: genetic association by data aggregation from genome-wide association and other genetic association studies

Genes (23):
HLA-C NFKB1 SLC11A1 SUMO4 CXCL8 TGFB1 MEFV NOD2 HLA-DRB1 HLA-B IL6R IFNG HLA-DQB1 IL6 IL17F TLR2 CTLA4 HLA-A TGFBR1 TNF IL10 CCL2 VEGFA
